Organism: Homo sapiens
Source: Harmonizome dataset Reactome Pathways 2014
Set type: pathway

Genes (7):
COQ7 COQ6 PDSS2 COQ2 COQ5 COQ3 PDSS1

Gene list: Ubiquinol biosynthesis
Link: http://www.reactome.org/PathwayBrowser/#/R-HSA-2142789
